U1 snRNA binding
Homo sapiens, Harmonizome dataset GO Molecular Function Annotations 2023

Interacting selectively and non-covalently with the U1 small nuclear RNA (U1 snRNA). (Gene Ontology, GO_0030619)

Link: http://amigo.geneontology.org/amigo/term/GO:0030619
Set type: molecular function
Association: gene-molecular function associations from curated gene annotations
Measurement: association by literature curation

Genes (8):
COIL GEMIN5 HNRNPC ISG20 PRPF8 SNRNP70 SNRPA SNRPB2
